Disease: skin melanoma
Species: Saccharomyces cerevisiae S288C
Database: Alliance of Genome Resources disease annotations
Description: A skin cancer that has material basis in melanocytes.
Identifier: DOID:8923
Synonyms: cutaneous malignant melanoma; cutaneous melanoma; hereditary dysplastic nevus syndrome; malignant melanoma of skin
Parent terms: is a melanoma; is a skin cancer
Child terms with annotated genes: familial melanoma (4)
Evidence codes: IEA electronic annotation

Associated genes (2):
- CAC2 (Cac2p): marker via orthology, IEA based on CHAF1B (Hsa)
- GTT2 (glutathione transferase GTT2): implicated via orthology, IEA based on GSTT1 (Hsa)

Further genes annotated to more specific terms (4):
- RAD57 (putative DNA-dependent ATPase RAD57)
- RTG3 (Rtg3p)
- EST2 (telomerase reverse transcriptase)
- CAK1 (cyclin-dependent protein kinase-activating kinase CAK1)
